Organism: Homo sapiens
Source: Harmonizome dataset Sanger Dependency Map Cancer Cell Line Proteomics
Set type: cell line
Association: gene-cell line associations by differential expression of genes across cell lines
Measurement: protein expression by mass spectrometry

Higher abundance (99):
SH3BGRL, SH3GLB1, MPP1, ZC3H6, TRMT1, PRKCSH, APOE, CDC37, USP15, SUPT5H, ANKRD27, LDB1, RNF31, TRIM28, DNM3, CAT, CMPK1, VASP, CDKN2A, KEAP1, RNH1, RPA2, BMP2K, CCDC6, STXBP2,
DNAJC9, PPIH, PDRG1, CYP24A1, TPM4, EIF3G, DDI2, HMGCS1, HECTD3, MINPP1, ARHGEF12, HBD, PIN1, EIF3I, ALDH16A1, CCDC124, POLR2C, LZIC, TGFB1, MORC3, BLVRA, RCOR1, PRKAR1B, TPRKB, TLN1,
ANK1, CCS, LOC105376797, MYL4, QTRT1, FXN, PITHD1, UPF1, DNAJC8, PDCD4, CTNNBL1, DNMT1, ARMC6, LOC105375230, CBFA2T3, SSBP3, PICALM, SDSL, ALAD, UBAC1, SH3BGRL3, UBL5, UROD, SPTA1, SMIM1,
SUPT4H1, RTCA, RAVER1, PSMF1, BLVRB, PPP1R8, PKN1, RHOG, TLN2, RRP1B, DCTN6, EPS15L1, DUS3L, ISYNA1, NECAP2, IGFBP2, DNM2, ELOF1, PLIN3, HSD3B1, RBPMS2, MYCBP, CARM1, SEMA3D

Lower abundance (98):
- MRPL16 (mitochondrial ribosomal protein L16)
- NXN (nucleoredoxin)
- CTNNAL1 (catenin alpha like 1)
- GBA1 (glucosylceramidase beta 1)
- RAB32 (RAB32, member RAS oncogene family)
- TIPIN (TIMELESS interacting protein)
- SFXN1 (sideroflexin 1)
- DDX54 (DEAD-box helicase 54)
- NLN (neurolysin)
- UQCRQ (ubiquinol-cytochrome c reductase complex III subunit VII)
- SIX1 (SIX homeobox 1)
- FGFRL1 (fibroblast growth factor receptor like 1)
- ALDH7A1 (aldehyde dehydrogenase 7 family member A1)
- GRN (granulin precursor)
- MAGT1 (magnesium transporter 1)
- NFIA (nuclear factor I A)
- ERAL1 (Era like 12S mitochondrial rRNA chaperone 1)
- GNA13 (G protein subunit alpha 13)
- LMNB2 (lamin B2)
- DDX51 (DEAD-box helicase 51)
- MBTD1 (mbt domain containing 1)
- HSPB8 (heat shock protein family B (small) member 8)
- MRRF (mitochondrial ribosome recycling factor)
- VEZF1 (vascular endothelial zinc finger 1)
- TMX3 (thioredoxin related transmembrane protein 3)
- C11orf98 (chromosome 11 open reading frame 98)
- PNKD (PNKD metallo-beta-lactamase domain containing)
- CKAP4 (cytoskeleton associated protein 4)
- SDAD1 (SDA1 domain containing 1)
- NUCB1 (nucleobindin 1)
- CYGB (cytoglobin)
- ASPH (aspartate beta-hydroxylase)
- CANT1 (calcium activated nucleotidase 1)
- ERGIC2 (ERGIC and golgi 2)
- FAM120C (family with sequence similarity 120 member C)
- GRPEL1 (GrpE like 1, mitochondrial)
- NDUFAF3 (NADH:ubiquinone oxidoreductase complex assembly factor 3)
- FSAF1 (40S small subunit processome assembly factor 1)
- TXNL4B (thioredoxin like 4B)
- APOO (apolipoprotein O)
- VDAC1 (voltage dependent anion channel 1)
- LONP2 (lon peptidase 2, peroxisomal)
- PWWP2A (PWWP domain containing 2A)
- BAZ2A (bromodomain adjacent to zinc finger domain 2A)
- UBIAD1 (UbiA prenyltransferase domain containing 1)
- GHITM (growth hormone inducible transmembrane protein)
- CST3 (cystatin C)
- CEBPB (CCAAT enhancer binding protein beta)
- NDUFS2 (NADH:ubiquinone oxidoreductase core subunit S2)
- NDFIP1 (Nedd4 family interacting protein 1)
- TMED7 (transmembrane p24 trafficking protein 7)
- SDF2 (stromal cell derived factor 2)
- NSA2 (NSA2 ribosome biogenesis factor)
- STX3 (syntaxin 3)
- MSL1 (MSL complex subunit 1)
- MESTP4 (mesoderm specific transcript pseudogene 4)
- NT5C (5', 3'-nucleotidase, cytosolic)
- SMYD3 (SET and MYND domain containing 3)
- TMEM41B (transmembrane protein 41B)
- NPTN (neuroplastin)
- TSPYL1 (TSPY like 1)
- TFB1M (transcription factor B1, mitochondrial)
- BST1 (bone marrow stromal cell antigen 1)
- MRPL23 (mitochondrial ribosomal protein L23)
- APC2 (APC regulator of Wnt signaling pathway 2)
- MRPL55 (mitochondrial ribosomal protein L55)
- CBX8 (chromobox 8)
- COA3 (cytochrome c oxidase assembly factor 3)
- HTATIP2 (HIV-1 Tat interactive protein 2)
- OXCT1 (3-oxoacid CoA-transferase 1)
- MTRF1 (mitochondrial translation release factor 1)
- ESRRB (estrogen related receptor beta)
- RHOXF1 (Rhox homeobox family member 1)
- MRPL15 (mitochondrial ribosomal protein L15)
- LOC105375028 (uncharacterized LOC105375028)
- RRP8 (ribosomal RNA processing 8)
- SPOUT1 (SPOUT domain containing methyltransferase 1)
- PHRF1 (PHD and ring finger domains 1)
- NDUFAF4 (NADH:ubiquinone oxidoreductase complex assembly factor 4)
- IARS2 (isoleucyl-tRNA synthetase 2, mitochondrial)
- FAHD1 (FAH domain containing oxaloacetate decarboxylase 1)
- CSTF3 (cleavage stimulation factor subunit 3)
- DHX15 (DEAH-box helicase 15)
- PIK3C3 (phosphatidylinositol 3-kinase catalytic subunit type 3)
- MYO18A (myosin XVIIIA)
- MRPL41 (mitochondrial ribosomal protein L41)
- MRPL24 (mitochondrial ribosomal protein L24)
- TECR (trans-2,3-enoyl-CoA reductase)
- CTTN (cortactin)
- SEL1L (SEL1L adaptor subunit of SYVN1 ubiquitin ligase)
- SNTB2 (syntrophin beta 2)
- TSPAN14 (tetraspanin 14)
- MAK16 (MAK16 homolog)
- SLC4A7 (solute carrier family 4 member 7)
- RAB15 (RAB15, member RAS oncogene family)
- TCOF1 (treacle ribosome biogenesis factor 1)
- FUBP3 (far upstream element binding protein 3)
- SUN5 (Sad1 and UNC84 domain containing 5)

Gene set: MOLM-16
cell line derived from Acute Myeloid Leukemia Tumour (Cell Model Passports, SIDM00435)
Link: https://cellmodelpassports.sanger.ac.uk/passports/SIDM00435
